Gene list: DESLANOSIDE
Species: Homo sapiens
Database: Harmonizome dataset DGIdb Drug Targets 2026
Link: https://dgidb.org/results?searchType=drug&searchTerms=DESLANOSIDE
Set type: drug
Association: protein-drug associations by data aggregation and curation
Measurement: association by data aggregation

Genes (9):
- ATP1A1 (ATPase Na+/K+ transporting subunit alpha 1)
- ATP1A4 (ATPase Na+/K+ transporting subunit alpha 4)
- ATP1A3 (ATPase Na+/K+ transporting subunit alpha 3)
- ATP1B2 (ATPase Na+/K+ transporting subunit beta 2)
- ATP1B3 (ATPase Na+/K+ transporting subunit beta 3)
- ATP1B1 (ATPase Na+/K+ transporting subunit beta 1)
- FXYD2 (FXYD domain containing ion transport regulator 2)
- ATP1A2 (ATPase Na+/K+ transporting subunit alpha 2)
- AR (androgen receptor)
